oxidoreductase activity, acting on paired donors, with incorporation or reduction of molecular oxygen
Gallus gallus, Gene Ontology annotations

Catalysis of an oxidation-reduction (redox) reaction in which hydrogen or electrons are transferred from each of two donors, and molecular oxygen is reduced or incorporated into a donor.

Identifier: GO:0016705
Parent terms: is a oxidoreductase activity
Child terms with annotated genes: cholesterol 25-hydroxylase activity (1); prostaglandin-endoperoxide synthase activity (2); steroid 7-alpha-hydroxylase activity (2); arachidonate monooxygenase activity (5); retinoic acid 4-hydroxylase activity (4); 25-hydroxycholecalciferol-24-hydroxylase activity (1); 3-demethoxyubiquinol 3-hydroxylase activity (1); 2-oxoglutarate-dependent dioxygenase activity (56); oxidoreductase activity, acting on paired donors, with incorporation or reduction of molecular oxygen, NAD(P)H as one donor, and incorporation of one atom of oxygen (14); oxidoreductase activity, acting on paired donors, with incorporation or reduction of molecular oxygen, reduced flavin or flavoprotein as one donor, and incorporation of one atom of oxygen (39); oxidoreductase activity, acting on paired donors, with incorporation or reduction of molecular oxygen, reduced iron-sulfur protein as one donor, and incorporation of one atom of oxygen (3); oxidoreductase activity, acting on paired donors, with incorporation or reduction of molecular oxygen, reduced pteridine as one donor, and incorporation of one atom of oxygen (6); oxidoreductase activity, acting on paired donors, with incorporation or reduction of molecular oxygen, reduced ascorbate as one donor, and incorporation of one atom of oxygen (3); oxidoreductase activity, acting on paired donors, with incorporation or reduction of molecular oxygen, another compound as one donor, and incorporation of one atom of oxygen (6); oxidoreductase activity, acting on paired donors, with oxidation of a pair of donors resulting in the reduction of molecular oxygen to two molecules of water (10); deoxyhypusine monooxygenase activity (1); FAD-dependent H3K4me/H3K4me3 demethylase activity (2); halogenase activity (1)
Aspect: molecular function
Evidence codes: IEA electronic annotation

Genes annotated directly: enables, IEA (64):
- CYP2C23b (cytochrome P450 family 2 subfamily C member 23b)
- EGLN3 (egl-9 family hypoxia inducible factor 3)
- A0A8V1A6M7
- CYP2AB1 (cytochrome P450, family 2, subfamily AB, polypeptide 1)
- CYP21A1 (cytochrome P450 family 21 subfamily A member 2)
- P4HA2 (prolyl 4-hydroxylase subunit alpha 2)
- CYP20A1 (cytochrome P450 family 20 subfamily A member 1)
- P4HA1 (prolyl 4-hydroxylase subunit alpha 1)
- CYP19A1 (cytochrome P450 family 19 subfamily A member 1)
- CYP1A2 (cytochrome P450, family 1, subfamily A, polypeptide 2)
- EGLN1 (egl-9 family hypoxia inducible factor 1)
- A0A8V1AGA3
- CYP2R1 (cytochrome P450 family 2 subfamily R member 1)
- CYP27C1 (cytochrome P450 family 27 subfamily C member 1)
- P3H1 (prolyl 3-hydroxylase 1)
- CYP2W1 (cytochrome P450 family 2 subfamily W member 1)
- CYP1B1 (cytochrome P450 family 1 subfamily B member 1)
- LOC121106452 (cytochrome P450 2J2-like)
- TBXAS1 (thromboxane A synthase 1)
- CYP1C1 (cytochrome P450 family 1 subfamily C polypeptide 1)
- CYP26C1 (cytochrome P450 family 26 subfamily C member 1)
- CYP4V2 (cytochrome P450 family 4 subfamily V member 2)
- CYP27A1 (cytochrome P450 family 27 subfamily A member 1)
- PLOD1 (procollagen-lysine, 2-oxoglutarate 5-dioxygenase 1)
- CYP2AB2 (cytochrome P450, family 2, subfamily AB, polypeptide 2)
- CYP51A1 (cytochrome P450 family 51 subfamily A member 1)
- CYP2AC1 (cytochrome P450, family 2, subfamily AC, polypeptide 1)
- P4HA3 (prolyl 4-hydroxylase subunit alpha 3)
- CYP2AC7 (cytochrome P450, family 2, subfamily AC, polypeptide 7)
- P3H2 (prolyl 3-hydroxylase 2)
- CYP3A4 (cytochrome P450 family 3 subfamily A member 4)
- P3H3 (prolyl 3-hydroxylase 3)
- CYP2AC2 (cytochrome P450, family 2, subfamily AC, polypeptide 2)
- CYP2AB5 (cytochrome P450, family 2, subfamily AB, polypeptide 5)
- CYP3A5 (cytochrome P450 family 3 subfamily A member 5)
- CYP26A1 (cytochrome P450 family 26 subfamily A member 1)
- P4HTM (prolyl 4-hydroxylase, transmembrane)
- CYP2C23a (cytochrome P450, family 2, subfamily C, polypeptide 23a)
- CYP4F11 (cytochrome P450 family 4 subfamily F member 11)
- CYP1A1 (cytochrome P450, family 1, subfamily A, polypeptide 1)
- CYP4A22 (cytochrome P450 family 4 subfamily A member 22)
- CYP7B1 (cytochrome P450 family 7 subfamily B member 1)
- OGFOD2 (2-oxoglutarate and iron dependent oxygenase domain containing 2)
- CYP2C18L (cytochrome P450 2C18 like)
- OGFOD1 (2-oxoglutarate and iron dependent oxygenase domain containing 1)
- CYP17A1 (cytochrome P450 family 17 subfamily A member 1)
- CYP2W2 (cytochrome P450, family 2, subfamily W, polypeptide 2)
- CYP26B1 (cytochrome P450 family 26 subfamily B member 1)
- CYP2C18 (cytochrome P450 family 2 subfamily C member 18)
- CYP2J23 (cytochrome P450, family 2, subfamily J, polypeptide 23)
- PTGS1 (prostaglandin-endoperoxide synthase 1 (prostaglandin G/H synthase and cyclooxygenase))
- PLOD2 (procollagen-lysine,2-oxoglutarate 5-dioxygenase 2)
- CYP46A1 (cytochrome P450 family 46 subfamily A member 1)
- CYP2U1 (cytochrome P450 family 2 subfamily U member 1)
- ACKR2 (atypical chemokine receptor 2)
- CYP2AB4 (cytochrome P450, family 2, subfamily AB, polypeptide 4)
- CYP2D6 (cytochrome P450 family 2 subfamily D member 6)
- CYP2J19 (cytochrome P450, family 2, subfamily J, polypeptide 19)
- CYP7A1 (cytochrome P450 family 7 subfamily A member 1)
- CYP11A1 (cytochrome P450 family 11 subfamily A member 1)
- CYP39A1 (cytochrome P450 family 39 subfamily A member 1)
- CYP24A1 (cytochrome P450 family 24 subfamily A member 1)
- COQ6 (coenzyme Q6, monooxygenase)
- CYP2AB3 (cytochrome P450, family 2, subfamily AB, polypeptide 3)

Further genes annotated to more specific terms (85):
- MICAL2 (microtubule associated monooxygenase, calponin and LIM domain containing 2)
- DOHH (deoxyhypusine hydroxylase/monooxygenase)
- HSPBAP1 (HSPB1 associated protein 1)
- HMOX2 (heme oxygenase 2)
- ALKBH4 (alkB homolog 4, lysine demethylase)
- FADS1 (fatty acid desaturase 1)
- AGMO (alkylglycerol monooxygenase)
- SQLE (squalene epoxidase)
- FMO4 (flavin containing monooxygenase 4)
- DEGS2 (delta 4-desaturase, sphingolipid 2)
- RIOX1 (ribosomal oxygenase 1)
- NOS1 (nitric oxide synthase 1)
- KDM5A (lysine (K)-specific demethylase 5A)
- TPH2 (tryptophan hydroxylase 2)
- TET3 (tet methylcytosine dioxygenase 3)
- TET1 (tet methylcytosine dioxygenase 1)
- PAM (peptidylglycine alpha-amidating monooxygenase)
- TYRP1 (tyrosinase related protein 1)
- KMO (kynurenine 3-monooxygenase)
- JMJD6 (arginine demethylase and lysine hydroxylase)
- KDM4A (lysine demethylase 4A)
- DEGS1 (delta 4-desaturase, sphingolipid 1)
- THL (tyrosine hydroxylase)
- NOS2 (nitric oxide synthase 2)
- MICAL3 (microtubule associated monooxygenase, calponin and LIM domain containing 3)
- PEDS1 (plasmanylethanolamine desaturase 1)
- RAD23B (RAD23 homolog B, nucleotide excision repair protein)
- KDM2B (lysine demethylase 2B)
- BBOX1 (gamma-butyrobetaine hydroxylase 1)
- ALKBH1 (alkB homolog 1, histone H2A dioxygenase)
- ASPH (aspartate beta-hydroxylase)
- PHYH (phytanoyl-CoA 2-hydroxylase)
- TPH1 (tryptophan hydroxylase 1)
- MOXD1 (monooxygenase DBH like 1)
- HIF1AN (hypoxia inducible factor 1 alpha subunit inhibitor)
- NOS3 (nitric oxide synthase 3)
- PAH (phenylalanine hydroxylase)
- PHF2 (PHD finger protein 2)
- HMOX1 (heme oxygenase 1)
- TH (tyrosine hydroxylase)
- KDM1A (lysine demethylase 1A)
- KDM3A (lysine demethylase 3A)
- MSMO1 (methylsterol monooxygenase 1)
- FA2H (fatty acid 2-hydroxylase)
- ALKBH5 (alkB, alkylation repair homolog 5 (E. coli))
- SCD5 (stearoyl-CoA desaturase 5)
- ALKBH3 (alkB homolog 3, alpha-ketoglutaratedependent dioxygenase)
- RAD23A (RAD23 homolog A, nucleotide excision repair protein)
- RSBN1 (round spermatid basic protein 1 like)
- TPO (thyroid peroxidase)
- KDM5B (lysine demethylase 5B)
- SCD (stearoyl-CoA desaturase)
- KDM1B (lysine demethylase 1B)
- KDM2A (lysine (K)-specific demethylase 2A)
- KDM7A (lysine demethylase 7A)
- FADS6 (fatty acid desaturase 6)
- JMJD7 (jumonji domain containing 7)
- KDM8 (lysine demethylase 8)
- PTGS2 (prostaglandin-endoperoxide synthase 2)
- KDM4C (lysine demethylase 4C)
- METTL4 (methyltransferase like 4)
- MICAL1 (microtubule associated monooxygenase, calponin and LIM domain containing 1)
- KDM6A (lysine demethylase 6A)
- MINA (MYC induced nuclear antigen)
- TMLHE (trimethyllysine hydroxylase, epsilon)
- JMJD4 (jumonji domain containing 4)
- DBH (dopamine beta-hydroxylase)
- TYW5 (tRNA-yW synthesizing protein 5)
- LOC100857694 (flavin containing monooxygenase 5)
- KDM4B (lysine demethylase 4B)
- P4HB (prolyl 4-hydroxylase subunit beta)
- TET2 (tet methylcytosine dioxygenase 2)
- KDM3B (lysine demethylase 3B)
- LOC423119 (fatty acid desaturase 1-like)
- SC5D (sterol-C5-desaturase)
- FTO (FTO, alpha-ketoglutarate dependent dioxygenase)
- TYR (tyrosinase)
- CH25H (cholesterol 25-hydroxylase)
- ALKBH2 (alkB homolog 2, alpha-ketoglutarate dependent dioxygenase)
- COQ7 (coenzyme Q7, hydroxylase)
- FMO3 (flavin containing monooxygenase 3)
- METTL3 (methyltransferase like 3)
- LOC428851 (fatty acid desaturase 1-like)
- ALKBH8 (alkB homolog 8, tRNA methyltransferase)
- DM5L (dimethylaniline monooxygenase [N-oxide-forming] 5-like)
